microRNA set: GTF2IRD2
Species: Homo sapiens
Database: miEAA, miRTarBase mature

microRNAs (44):
hsa-miR-302c-3p, hsa-miR-17-5p, hsa-miR-302a-3p, hsa-miR-5589-5p, hsa-miR-106b-5p, hsa-miR-520g-3p, hsa-miR-26b-5p, hsa-miR-9500, hsa-miR-302d-3p, hsa-miR-93-5p, hsa-miR-512-3p, hsa-miR-27a-3p, hsa-miR-186-3p, hsa-miR-4700-3p, hsa-miR-6822-5p, hsa-miR-373-3p, hsa-miR-7151-3p, hsa-miR-520e-3p, hsa-miR-6750-5p, hsa-miR-520c-3p, hsa-miR-520a-3p, hsa-miR-302b-3p, hsa-miR-20b-5p, hsa-miR-106a-5p, hsa-miR-5089-5p,
hsa-miR-302e, hsa-miR-5092, hsa-miR-520d-3p, hsa-miR-20a-5p, hsa-miR-519d-3p, hsa-miR-526b-3p, hsa-miR-505-5p, hsa-miR-619-5p, hsa-miR-520h, hsa-miR-5584-5p, hsa-miR-372-3p, hsa-miR-513a-5p, hsa-miR-6506-5p, hsa-miR-4471, hsa-miR-8059, hsa-miR-520b-3p, hsa-miR-6504-3p, hsa-miR-4731-5p, hsa-miR-27b-3p
